fibrinolysis
Danio rerio, ZFIN single-gene phenotypes, by affected structure or process

A process that solubilizes fibrin in the bloodstream of a multicellular organism, chiefly by the proteolytic action of plasmin.

Identifier: GO:0042730
Parent terms: is a negative regulation of blood coagulation
Aspect: biological process

Genes whose perturbation gives this phenotype (1):
- runx1 (RUNX family transcription factor 1): (increased occurrence) runx1<hg1/hg1> ZDB-PUB-200429-4
